GO term: Golgi vesicle fusion to target membrane
Species: Bos taurus
Database: Gene Ontology annotations
Description: The joining of the lipid bilayer membrane around a Golgi transport vesicle to the target lipid bilayer membrane.
Identifier: GO:0048210
Synonyms: Golgi-derived vesicle fusion to target membrane
Parent terms: is a vesicle fusion; part of Golgi vesicle transport
Aspect: biological process
Evidence codes: IEA electronic annotation

Genes annotated directly (1):
- NKD2 (NKD inhibitor of WNT signaling pathway 2): involved in, IEA
